Gene set: New daily-persistent headache
Species: Homo sapiens
Database: Enrichr library Rare Diseases AutoRIF ARCHS4 Predictions
Set type: genes associated with a disease
Resource: https://amp.pharm.mssm.edu/geneshot/

Genes (200):
MYD88, SLC15A3, LRRC25, DYSF, AIF1, DOK3, GPR84, MSRB1, TBXAS1, LILRA6, TLR8, NOD2, NFKB1, NCF2, SELL, C19orf38, ADGRE3, NAMPT, SORL1, MXD1, NCF1B, HCLS1, ITGAX, FFAR2, LCP1,
TNFAIP2, LILRA2, NIBAN1, LILRA1, LILRB3, FGL2, HCG27, HK3, ADGRE2, NINJ1, CTSS, AOAH, ARHGAP25, BACH1, THEMIS2, CYP4F3, GPR132, VAV1, USP15, LYN, SMCHD1, FMNL1, TLR2, NPL, SLC2A6,
IL6R, ADGRG3, CFP, CCRL2, CLEC4D, FCER1G, ARRB2, TNFRSF10C, RASGRP4, CD302, IL1B, IL1RN, ADORA2A, CYTH4, CD53, WAS, BCL3, GPSM3, IL1R2, CLEC12A, ATG16L2, PTPRC, ZDHHC18, NLRC4, ICAM1,
AP5B1, LY96, APBB1IP, FGR, ADGRE1, TLR6, SIGLEC5, FPR1, PRKCD, OSCAR, IL17RA, OASL, VSIR, CCR3, DHX58, RNF19B, PLXNC1, JAML, FCGR3B, PLEK, AQP9, MEFV, CXCR1, CLEC4E, MX2,
CPPED1, TLR1, IRAK3, RESF1, NCF1, HCAR2, NFAM1, LITAF, TREM1, IRF1, GMIP, CASP5, SOD2, RASSF2, PIK3R5, APOBR, PIK3AP1, DPEP2, CCR1, PILRA, ACSL1, IL27, OGFRL1, CMTM6, SIRPB2,
MNDA, SIGLEC14, PROK2, ZC3H12A, ALOX5, PSTPIP2, PELI1, STX11, PLAUR, CHST15, HRH2, TNIP1, SPI1, TMEM154, FPR2, CXCR2, GBP2, TNFRSF1B, TYROBP, EHD1, CEACAM3, SIRPB1, ADAM8, LRG1, RIPOR2,
HCK, SMAP2, CR1, CLEC7A, AMPD3, ARAP1, CASP4, C5AR1, AC018755.18, FCGR1BP, LILRB2, VNN2, FCGRT, TLR4, MYO1F, GLT1D1, SSH2, LCP2, TRIM25, RNF149, SLC43A2, CSF2RB, CSF3R, EVI2B, RHOG,
P2RY13, LAPTM5, IFNGR2, PLBD1, NADK, LILRA5, TMEM71, NCF4, PTAFR, LIPN, TREML2, GK, APOBEC3A, KMO, SQOR, DDX60L, CCR5, TREML4, IGSF6, LRRK2, CXCL3, NCF1C, TRAF1, VASP, SIGLEC9
